Gene list: PARKINSON DISEASE AND LEWY BODY PATHOLOGY
Species: Homo sapiens
Database: Enrichr library GWAS Catalog 2025
Set type: genes mapped to variants associated with a trait
Resource: https://www.ebi.ac.uk/gwas

Genes (9):
KCNIP4, COL3A1, LDLRAD1, TMEM59, HTR2A, MX2, TCEANC2, PABPN1L, ZP3
